# PMC3307061-onc2011301x21.xls-gene sets-Raouf Com Vs DifLum Down

Organism: Homo sapiens
Source: Enrichr library Rummagene signatures
Set type: gene sets mined from supplementary tables of open-access papers
Resource: https://rummagene.com/

Labelled down (125):
ALCAM ALDH3A2 AP2B1 APEX1 ARNT2 ATP5F1E ATP5F1EP2 B3GLCT BBIP1 BCL2L11 BEX1 BEX2 BHLHE40 CAPZA1 CD9 CDC42SE2 CDK6 CFAP298 CKAP4 CLIC4 DIDO1 EIF3J EIF4EBP2 ENY2 ESD
EXOC5 FHDC1 FNBP1L FOSL2 FUNDC1 GADD45A GPATCH8 GRB2 GTF2B GTF2H5 HDAC2 HERPUD2 HSDL1 HTATSF1 ICMT IPO7 IRF2BP2 ISG20L2 KPNA6 LARP7 LLPH MAFB MAPK4 MAPRE1 MED13L
MFSD1 MPZL3 MTDH MTM1 MTREX NAA50 NADK NPAS2 P2RX4 P4HA1 PDCD4 PDHX PDS5B PERP PHF20L1 PIGP PPCS PPP3CA PRRG1 PSMC6 PTPN9 RAB18 RANBP10 RBFOX2 RBM3
RBMS2 RFX5 RNF10 SART3 SCAF8 SELENOS SEPTIN8 SLC35F2 SLC39A8 SLC44A1 SNX9 SOCS6 SORBS2 SORT1 SPG11 SRP19 SRSF10 SSB STAT3 STMP1 SYNCRIP TGFB3 TINCR TJP1 TLE1
TM9SF4 TMEM33 TPP2 TRAPPC11 TSPAN6 UBA6 UBE2A UFM1 VPS26C VPS35 WDTC1 WRNIP1 YAP1 ZBTB1 ZC3H14 ZDHHC3 ZFX ZKSCAN3 ZKSCAN4 ZNF217 ZNF486 ZNF506 ZNF679 ZNF722 ZNF735

Study: PMC3307061
